# Myelomeningocele

Organism: Homo sapiens
Source: Enrichr library Rare Diseases GeneRIF Gene Lists
Set type: genes associated with a disease
Resource: https://www.ncbi.nlm.nih.gov/gene/about-generif

Genes (40):
ALDH1A2, BHMT, BRCA1, CBS, CHRM2, CITED2, CMA1, EP300, FOLH1, FOLR1, FOLR2, FOLR3, GPC5, HES7, HK1, HOXB7, LEP, LEPR, MTHFD1, MTHFR, MTR, MTRR, NGF, PAX3, PDGFRA,
RARA, RARB, RARG, SHMT1, SHROOM3, SLC19A1, SLC2A1, SLC2A2, SLC2A3, SOD1, SOD2, SOX18, TBXT, TCN2, TERC
